# PMC2267731__F2

Organism: Homo sapiens
Source: Harmonizome dataset PFOCR Pathway Figure Associations 2023
Set type: pathway

BL module: A network visualization of the top 25 scoring genes in BL (Pathway Figure Optical Character Recognition, )

Genes (7):
BAX, FN1, MAZ, MYB, POU2F1, SERPINE1, TANK

Study: PMC2267731
Link: https://pfocr.wikipathways.org/figures/PMC2267731__F2.html
